Organism: Escherichia coli K-12
Source: Gene Ontology annotations
Aspect: biological process
Evidence codes: IDA direct assay

Genes annotated directly (1):
- malT (DNA-binding transcriptional activator MalT): involved in, IDA PMID:37582800

Complexes and other annotated entities (1):
- MalT transcriptional activator complex: involved in, IDA PMID:37582800

Further genes annotated to more specific terms (1):
malQ

GO term: maltose metabolic process
The chemical reactions and pathways involving the disaccharide maltose (4-O-alpha-D-glucopyranosyl-D-glucopyranose), an intermediate in the catabolism of glycogen and starch.
Identifier: GO:0000023
Synonyms: malt sugar metabolic process; malt sugar metabolism; maltose metabolism
Parent terms: is a disaccharide metabolic process
Child terms with annotated genes: maltose catabolic process (1)
